microRNA set: response to salt stress (GO:0009651)
Species: Rattus norvegicus
Database: miEAA, GO Annotations indirect mature

microRNAs (10):
- rno-let-7d-5p
- rno-miR-1-3p
- rno-miR-155-5p
- rno-miR-181a-5p
- rno-miR-206-3p
- rno-miR-30a-5p
- rno-miR-30b-5p
- rno-miR-30c-5p
- rno-miR-34a-5p
- rno-miR-433-3p
